Organism: Homo sapiens
Source: Enrichr library GeneSigDB
Set type: gene signatures transcribed from tables of published papers
Resource: https://pubmed.ncbi.nlm.nih.gov/22110038/

Genes (15):
- CYP21A1
- TCP1 (t-complex 1)
- MGST1 (microsomal glutathione S-transferase 1)
- VIM (vimentin)
- ATF2 (activating transcription factor 2)
- ETF1 (eukaryotic translation termination factor 1)
- HMOX1 (heme oxygenase 1)
- MAPK4 (mitogen-activated protein kinase 4)
- BCL2L1 (BCL2 like 1)
- STIP1 (stress induced phosphoprotein 1)
- CES3 (carboxylesterase 3)
- BLMH (bleomycin hydrolase)
- CDKN1A (cyclin dependent kinase inhibitor 1A)
- PTMA (prothymosin alpha)
- HSPA1A (heat shock protein family A (Hsp70) member 1A)

Set: 17304115-Figure4
Study: PMID:17304115
